Relations of Homo sapiens UBAC1 in MSigDB transcription factor motif sets, through Pathway Commons

UBAC1 has its expression controlled by ELK1; ESRRA; MTF1; RORA; SP1.